Gene list: GOMF_FUCOSYLTRANSFERASE_ACTIVITY
Species: Homo sapiens
Database: MSigDB 2026.2.Hs, GO molecular function
Description: fucosyltransferase activity
Exact source: GO:0008417

Members (13):
- FUT7 (fucosyltransferase 7)
- POFUT1 (protein O-fucosyltransferase 1)
- FUT5 (fucosyltransferase 5)
- FUT4 (fucosyltransferase 4)
- FUT2 (fucosyltransferase 2 (H blood group))
- FUT8 (fucosyltransferase 8)
- POFUT3 (protein O-fucosyltransferase 3)
- POFUT4 (protein O-fucosyltransferase 4)
- POFUT2 (protein O-fucosyltransferase 2)
- FUT9 (fucosyltransferase 9)
- FUT1 (fucosyltransferase 1 (H blood group))
- FUT3 (fucosyltransferase 3 (Lewis blood group))
- FUT6 (fucosyltransferase 6)
